microRNA set: Acoustic neuroma
Species: Homo sapiens
Database: miEAA, MNDR precursor

microRNAs (526):
hsa-let-7a-1, hsa-let-7a-2, hsa-let-7a-3, hsa-let-7b, hsa-let-7c, hsa-let-7d, hsa-let-7e, hsa-let-7f-1, hsa-let-7f-2, hsa-let-7g, hsa-let-7i, hsa-mir-1-1, hsa-mir-1-2, hsa-mir-100, hsa-mir-101-1, hsa-mir-101-2, hsa-mir-103a-1, hsa-mir-103a-2, hsa-mir-103b-1, hsa-mir-103b-2, hsa-mir-105-1, hsa-mir-105-2, hsa-mir-106a, hsa-mir-106b, hsa-mir-107,
hsa-mir-10a, hsa-mir-10b, hsa-mir-1179, hsa-mir-1181, hsa-mir-1183, hsa-mir-1202, hsa-mir-1207, hsa-mir-122, hsa-mir-1224, hsa-mir-1227, hsa-mir-1228, hsa-mir-1229, hsa-mir-1231, hsa-mir-1233-1, hsa-mir-1233-2, hsa-mir-1234, hsa-mir-124-1, hsa-mir-124-2, hsa-mir-124-3, hsa-mir-1245a, hsa-mir-1245b, hsa-mir-1246, hsa-mir-1249, hsa-mir-1256, hsa-mir-1258,
hsa-mir-125a, hsa-mir-125b-1, hsa-mir-125b-2, hsa-mir-126, hsa-mir-1260a, hsa-mir-1266, hsa-mir-127, hsa-mir-1271, hsa-mir-1273c, hsa-mir-1275, hsa-mir-128-1, hsa-mir-128-2, hsa-mir-1285-1, hsa-mir-1285-2, hsa-mir-1286, hsa-mir-129-1, hsa-mir-129-2, hsa-mir-1290, hsa-mir-1293, hsa-mir-1296, hsa-mir-1297, hsa-mir-1299, hsa-mir-1301, hsa-mir-1302-1, hsa-mir-1302-2,
hsa-mir-1302-3, hsa-mir-1302-4, hsa-mir-1302-5, hsa-mir-1302-6, hsa-mir-1302-7, hsa-mir-1302-8, hsa-mir-1303, hsa-mir-1305, hsa-mir-130a, hsa-mir-130b, hsa-mir-132, hsa-mir-1322, hsa-mir-1323, hsa-mir-133a-1, hsa-mir-133a-2, hsa-mir-133b, hsa-mir-134, hsa-mir-135a-1, hsa-mir-135a-2, hsa-mir-135b, hsa-mir-136, hsa-mir-138-1, hsa-mir-138-2, hsa-mir-139, hsa-mir-140,
hsa-mir-141, hsa-mir-142, hsa-mir-143, hsa-mir-144, hsa-mir-145, hsa-mir-1469, hsa-mir-146a, hsa-mir-146b, hsa-mir-1471, hsa-mir-147a, hsa-mir-147b, hsa-mir-148a, hsa-mir-148b, hsa-mir-149, hsa-mir-150, hsa-mir-151a, hsa-mir-151b, hsa-mir-152, hsa-mir-153-1, hsa-mir-153-2, hsa-mir-154, hsa-mir-155, hsa-mir-15a, hsa-mir-15b, hsa-mir-16-1,
hsa-mir-16-2, hsa-mir-17, hsa-mir-181a-1, hsa-mir-181a-2, hsa-mir-181b-1, hsa-mir-181b-2, hsa-mir-181c, hsa-mir-181d, hsa-mir-182, hsa-mir-1827, hsa-mir-183, hsa-mir-185, hsa-mir-186, hsa-mir-187, hsa-mir-188, hsa-mir-18a, hsa-mir-18b, hsa-mir-1909, hsa-mir-190a, hsa-mir-190b, hsa-mir-191, hsa-mir-1915, hsa-mir-192, hsa-mir-193a, hsa-mir-193b,
hsa-mir-194-1, hsa-mir-194-2, hsa-mir-195, hsa-mir-196a-1, hsa-mir-196a-2, hsa-mir-196b, hsa-mir-197, hsa-mir-198, hsa-mir-199a-1, hsa-mir-199a-2, hsa-mir-199b, hsa-mir-19a, hsa-mir-19b-1, hsa-mir-19b-2, hsa-mir-200a, hsa-mir-200b, hsa-mir-200c, hsa-mir-202, hsa-mir-204, hsa-mir-205, hsa-mir-208a, hsa-mir-208b, hsa-mir-20a, hsa-mir-20b, hsa-mir-21,
hsa-mir-210, hsa-mir-211, hsa-mir-2110, hsa-mir-212, hsa-mir-214, hsa-mir-215, hsa-mir-216a, hsa-mir-216b, hsa-mir-217, hsa-mir-218-1, hsa-mir-218-2, hsa-mir-22, hsa-mir-221, hsa-mir-222, hsa-mir-223, hsa-mir-224, hsa-mir-2355, hsa-mir-23a, hsa-mir-23b, hsa-mir-24-1, hsa-mir-24-2, hsa-mir-25, hsa-mir-26a-1, hsa-mir-26a-2, hsa-mir-26b,
hsa-mir-27a, hsa-mir-27b, hsa-mir-28, hsa-mir-2861, hsa-mir-296, hsa-mir-297, hsa-mir-298, hsa-mir-299, hsa-mir-29a, hsa-mir-29b-1, hsa-mir-29b-2, hsa-mir-29c, hsa-mir-300, hsa-mir-301a, hsa-mir-301b, hsa-mir-302a, hsa-mir-302b, hsa-mir-302c, hsa-mir-302d, hsa-mir-302e, hsa-mir-302f, hsa-mir-30a, hsa-mir-30b, hsa-mir-30c-1, hsa-mir-30c-2,
hsa-mir-30d, hsa-mir-30e, hsa-mir-31, hsa-mir-3130-1, hsa-mir-3130-2, hsa-mir-3148, hsa-mir-3151, hsa-mir-3163, hsa-mir-3179-1, hsa-mir-3179-2, hsa-mir-3179-3, hsa-mir-3186, hsa-mir-3196, hsa-mir-32, hsa-mir-320a, hsa-mir-320b-1, hsa-mir-320b-2, hsa-mir-320c-1, hsa-mir-320c-2, hsa-mir-320d-1, hsa-mir-320d-2, hsa-mir-320e, hsa-mir-323a, hsa-mir-323b, hsa-mir-324,
hsa-mir-325, hsa-mir-326, hsa-mir-328, hsa-mir-329-1, hsa-mir-329-2, hsa-mir-330, hsa-mir-331, hsa-mir-335, hsa-mir-337, hsa-mir-338, hsa-mir-339, hsa-mir-33a, hsa-mir-33b, hsa-mir-340, hsa-mir-342, hsa-mir-345, hsa-mir-346, hsa-mir-34a, hsa-mir-34b, hsa-mir-34c, hsa-mir-361, hsa-mir-362, hsa-mir-363, hsa-mir-365a, hsa-mir-365b,
hsa-mir-367, hsa-mir-369, hsa-mir-370, hsa-mir-371a, hsa-mir-372, hsa-mir-373, hsa-mir-374a, hsa-mir-374b, hsa-mir-375, hsa-mir-376a-1, hsa-mir-376a-2, hsa-mir-376b, hsa-mir-376c, hsa-mir-377, hsa-mir-378a, hsa-mir-378b, hsa-mir-378c, hsa-mir-378d-1, hsa-mir-378d-2, hsa-mir-378e, hsa-mir-378f, hsa-mir-378g, hsa-mir-378h, hsa-mir-378i, hsa-mir-379,
hsa-mir-381, hsa-mir-382, hsa-mir-383, hsa-mir-384, hsa-mir-3940, hsa-mir-409, hsa-mir-410, hsa-mir-411, hsa-mir-421, hsa-mir-422a, hsa-mir-423, hsa-mir-424, hsa-mir-425, hsa-mir-4257, hsa-mir-429, hsa-mir-4306, hsa-mir-431, hsa-mir-432, hsa-mir-433, hsa-mir-448, hsa-mir-449a, hsa-mir-449b, hsa-mir-449c, hsa-mir-450a-1, hsa-mir-450a-2,
hsa-mir-450b, hsa-mir-451a, hsa-mir-451b, hsa-mir-452, hsa-mir-454, hsa-mir-455, hsa-mir-483, hsa-mir-484, hsa-mir-485, hsa-mir-487a, hsa-mir-487b, hsa-mir-488, hsa-mir-489, hsa-mir-490, hsa-mir-491, hsa-mir-492, hsa-mir-493, hsa-mir-494, hsa-mir-495, hsa-mir-497, hsa-mir-498, hsa-mir-499a, hsa-mir-499b, hsa-mir-500a, hsa-mir-500b,
hsa-mir-501, hsa-mir-502, hsa-mir-503, hsa-mir-504, hsa-mir-505, hsa-mir-506, hsa-mir-507, hsa-mir-508, hsa-mir-509-1, hsa-mir-509-2, hsa-mir-509-3, hsa-mir-510, hsa-mir-512-1, hsa-mir-512-2, hsa-mir-513a-1, hsa-mir-513a-2, hsa-mir-513b, hsa-mir-513c, hsa-mir-514a-1, hsa-mir-514a-2, hsa-mir-514a-3, hsa-mir-515-1, hsa-mir-515-2, hsa-mir-516a-1, hsa-mir-516a-2,
hsa-mir-516b-1, hsa-mir-516b-2, hsa-mir-517a, hsa-mir-517c, hsa-mir-518a-1, hsa-mir-518a-2, hsa-mir-518b, hsa-mir-518c, hsa-mir-518e, hsa-mir-518f, hsa-mir-519a-1, hsa-mir-519a-2, hsa-mir-519b, hsa-mir-519c, hsa-mir-519d, hsa-mir-519e, hsa-mir-520a, hsa-mir-520b, hsa-mir-520c, hsa-mir-520d, hsa-mir-520e, hsa-mir-520f, hsa-mir-520g, hsa-mir-520h, hsa-mir-521-1,
hsa-mir-521-2, hsa-mir-522, hsa-mir-523, hsa-mir-524, hsa-mir-525, hsa-mir-526a-1, hsa-mir-526a-2, hsa-mir-526b, hsa-mir-527, hsa-mir-532, hsa-mir-539, hsa-mir-542, hsa-mir-544a, hsa-mir-544b, hsa-mir-548a-1, hsa-mir-548a-2, hsa-mir-548a-3, hsa-mir-548b, hsa-mir-548c, hsa-mir-548d-1, hsa-mir-548d-2, hsa-mir-550a-1, hsa-mir-550a-2, hsa-mir-550a-3, hsa-mir-550b-1,
hsa-mir-550b-2, hsa-mir-551a, hsa-mir-552, hsa-mir-557, hsa-mir-561, hsa-mir-564, hsa-mir-567, hsa-mir-569, hsa-mir-570, hsa-mir-571, hsa-mir-572, hsa-mir-574, hsa-mir-575, hsa-mir-577, hsa-mir-583, hsa-mir-584, hsa-mir-590, hsa-mir-591, hsa-mir-592, hsa-mir-593, hsa-mir-595, hsa-mir-596, hsa-mir-598, hsa-mir-599, hsa-mir-601,
hsa-mir-602, hsa-mir-603, hsa-mir-605, hsa-mir-608, hsa-mir-610, hsa-mir-612, hsa-mir-614, hsa-mir-615, hsa-mir-616, hsa-mir-617, hsa-mir-621, hsa-mir-622, hsa-mir-624, hsa-mir-625, hsa-mir-628, hsa-mir-629, hsa-mir-630, hsa-mir-632, hsa-mir-633, hsa-mir-636, hsa-mir-637, hsa-mir-638, hsa-mir-640, hsa-mir-642a, hsa-mir-642b,
hsa-mir-646, hsa-mir-647, hsa-mir-648, hsa-mir-650, hsa-mir-652, hsa-mir-655, hsa-mir-657, hsa-mir-658, hsa-mir-659, hsa-mir-660, hsa-mir-661, hsa-mir-663a, hsa-mir-663b, hsa-mir-668, hsa-mir-671, hsa-mir-675, hsa-mir-7-1, hsa-mir-7-2, hsa-mir-7-3, hsa-mir-708, hsa-mir-711, hsa-mir-718, hsa-mir-744, hsa-mir-758, hsa-mir-760,
hsa-mir-765, hsa-mir-766, hsa-mir-767, hsa-mir-873, hsa-mir-874, hsa-mir-885, hsa-mir-9-1, hsa-mir-9-2, hsa-mir-9-3, hsa-mir-922, hsa-mir-92a-1, hsa-mir-92a-2, hsa-mir-92b, hsa-mir-93, hsa-mir-933, hsa-mir-938, hsa-mir-941-1, hsa-mir-941-3, hsa-mir-941-4, hsa-mir-942, hsa-mir-944, hsa-mir-95, hsa-mir-96, hsa-mir-98, hsa-mir-99a,
hsa-mir-99b
